Organism: Homo sapiens
Source: Enrichr library TISSUES Curated 2025
Set type: genes or proteins expressed in a tissue or cell type
Resource: https://tissues.jensenlab.org/Search

Genes (11):
ARID5A, EXOC4, FGFR1, GCLC, LTBP3, MTHFD1, SCFD1, TNFRSF10B, TNFRSF10C, TNFRSF10D, TUBB

Gene list: FORESKIN FIBROBLAST CELL LINE
